SUCLG1 (Homo sapiens): relations recorded in curated interaction databases

SUCLG1 interacts with AARS2 (IntAct/BioGRID) [PMID 28514442, 33961781]; ABCC6 (BioGRID) [PMID 29704455]; ABHD10 (BioGRID) [PMID 31536960]; ACAD9 (BioGRID) [PMID 32877691]; ACP6 (BioGRID) [PMID 31536960]; ACSF2 (BioGRID) [PMID 31536960]; ACTB (BioGRID) [PMID 31536960]; AIFM1 (BioGRID) [PMID 31536960, 33961781]; ALDH7A1 (BioGRID) [PMID 31536960]; ANG (IntAct) [PMID 28777577]; ANXA5 (BioGRID) [PMID 31536960]; ARHGAP24 (BioGRID) [PMID 36168627]; AUH (BioGRID) [PMID 32877691]; BCL2L14 (IntAct/BioGRID) [PMID 30833792]; BRD1 (BioGRID) [PMID 31753913]; C1QBP (BioGRID) [PMID 32877691]; CCAR2 (BioGRID) [PMID 34133714]; CCS (BioGRID) [PMID 31536960]; CDK7 (BioGRID) [PMID 36042349]; CFL2 (BioGRID) [PMID 31536960]; CFTR (IntAct) [PMID 36012204]; CHMP1B (IntAct/BioGRID/HPRD) [PMID 16730941]; CHMP4B (BioGRID) [PMID 31586073]; CLEC16A (BioGRID) [PMID 36538041]; CLPP (BioGRID) [PMID 31056398, 32628020].
SUCLG1 interacts with CMPK1 (BioGRID) [PMID 31536960]; CS (BioGRID) [PMID 32877691]; CTNNB1 (BioGRID) [PMID 27684187]; DLD (BioGRID) [PMID 31536960]; DOCK10 (BioGRID) [PMID 31536960]; E2F1 (BIND) [PMID 12808131]; ECHS1 (BioGRID) [PMID 31536960]; ECT2 (BioGRID) [PMID 22990118]; EGLN3 (BioGRID) [PMID 26972000]; ETHE1 (BioGRID) [PMID 31536960]; EXD2 (BioGRID) [PMID 32877691]; FBXW7 (BioGRID) [PMID 33658012]; FDX2 (BioGRID) [PMID 31536960]; FDXR (BioGRID) [PMID 31536960]; FH (BioGRID) [PMID 31536960]; FHIP2A (IntAct) [PMID 34882091]; GATD3 (BioGRID) [PMID 32877691]; GCSH (BioGRID) [PMID 31536960]; GMPS (BioGRID) [PMID 31536960]; GRPEL1 (BioGRID) [PMID 31536960]; GSTO1 (BioGRID) [PMID 31536960]; HDAC4 (BioGRID) [PMID 27684187]; HDLBP (BioGRID) [PMID 36244648]; HNF4A (BIND) [PMID 14988562]; HSCB (IntAct/BioGRID) [PMID 28380382].
SUCLG1 interacts with HSPA5 (BioGRID) [PMID 36042349]; HSPA8 (BioGRID) [PMID 32687490]; HSPD1 (IntAct/BioGRID) [PMID 29568061]; IFITM3 (IntAct/BioGRID) [PMID 30833792]; KIF14 (BioGRID) [PMID 31586073]; LARS2 (IntAct/BioGRID) [PMID 28514442, 33961781]; LONP1 (BioGRID) [PMID 32877691]; LRRK2 (IntAct) [PMID 31046837]; MAPT (IntAct) [PMID 35063084]; MAX (BIND) [PMID 12808131]; MBNL2 (BioGRID) [PMID 35831314]; MDH1 (BioGRID) [PMID 31536960]; MDH2 (BioGRID) [PMID 32877691]; MGST3 (IntAct) [PMID 29568061]; MRM1 (BioGRID) [PMID 29568061]; MYC (BIND/IntAct/BioGRID) [PMID 12808131, 17314511, 21150319]; NAXE (BioGRID) [PMID 31536960]; NDUFAB1 (BioGRID) [PMID 31536960]; NFU1 (BioGRID) [PMID 31536960]; NIPSNAP3A (BioGRID) [PMID 31536960]; NIT2 (BioGRID) [PMID 31536960]; NR2C2 (BioGRID) [PMID 30463901]; NT5C3A (IntAct/BioGRID) [PMID 30833792]; NUP43 (BioGRID) [PMID 32344865]; OGDH (BioGRID) [PMID 26344197].
SUCLG1 interacts with OXCT1 (BioGRID) [PMID 22939629, 31536960]; PDK1 (IntAct/BioGRID) [PMID 29568061]; PITRM1 (BioGRID) [PMID 31536960]; PLEKHA4 (BioGRID) [PMID 31091453]; PMPCA (BioGRID) [PMID 31536960]; PMPCB (BioGRID) [PMID 31536960]; POGLUT3 (BioGRID) [PMID 31536960]; POLR3C (IntAct/BioGRID) [PMID 28514442, 33961781]; PPA1 (BioGRID) [PMID 31536960]; PRKAA2 (BioGRID) [PMID 24981860]; PRKN (BioGRID) [PMID 35256949]; RAF1 (BioGRID) [PMID 36244648]; REXO2 (BioGRID) [PMID 31536960]; RHOG (BioGRID) [PMID 31871319]; RIF1 (BioGRID) [PMID 22939629]; RIGI (BioGRID) [PMID 32513696]; S100A16 (BioGRID) [PMID 22939629]; SDHA (BioGRID) [PMID 22939629]; SDHB (BioGRID) [PMID 26344197]; SELENBP1 (BioGRID) [PMID 22939629]; SEPTIN11 (BioGRID) [PMID 22939629]; SEPTIN9 (BioGRID) [PMID 22939629]; SERPINC1 (IntAct/BioGRID) [PMID 26186194, 28514442, 33961781]; SETDB1 (IntAct/BioGRID) [PMID 27173435]; SH2D3C (IntAct/BioGRID) [PMID 31980649].
SUCLG1 interacts with SH3BGRL3 (BioGRID) [PMID 31536960]; SMYD2 (IntAct/BioGRID) [PMID 24981860]; SNRNP70 (BioGRID) [PMID 29802200]; SOD1 (BioGRID) [PMID 31536960]; SOD2 (BioGRID) [PMID 31536960]; SP100 (BioGRID) [PMID 31753913]; SPOP (BioGRID) [PMID 32905556]; SSBP1 (BioGRID) [PMID 32877691]; STXBP1 (BioGRID) [PMID 31536960]; SUCLA2 (IntAct/BioGRID) [PMID 22939629, 26344197, 28514442, 31536960, 33961781]; SUCLG2 (IntAct/BioGRID/HPRD) [PMID 10873456, 22939629, 26344197, 28514442, 31536960, 32627745 and 2 more]; TAF1 (BIND) [PMID 12808131]; TBRG4 (BioGRID) [PMID 32877691]; TIPARP (BioGRID) [PMID 35439318]; TRIM14 (BioGRID) [PMID 29053956]; TRIM28 (BioGRID) [PMID 29955894]; TRIM67 (BioGRID) [PMID 36215168]; TRMT61B (IntAct/BioGRID) [PMID 29568061]; TSFM (BioGRID) [PMID 32877691]; UCHL1 (BioGRID) [PMID 31536960]; WDR36 (BioGRID) [PMID 34133714]; YARS2 (BioGRID) [PMID 31536960]; ZNG1B (BioGRID) [PMID 24981860]; ZRANB1 (BioGRID) [PMID 35944360].
SUCLG1 is affected by magnesium(2+) (IntAct) [PMID 14681455, 32627745].
SUCLG1 is in a complex with SUCLA2 (IntAct/CORUM) [PMID 14681455, 15234968, 32627745]; SUCLG2 (IntAct/CORUM) [PMID 14681455, 15234968, 32627745].